Organism: Homo sapiens
Source: DSigDB
Evidence: ChEMBL activity

Targets (2):
- ATAD5 (ATPase family AAA domain containing 5): Potency 16353.5 nM
- CYP2D6 (cytochrome P450 family 2 subfamily D member 6 (gene/pseudogene)): AC50 3162.28 nM; Potency 7943.3 nM; Potency 3162.3 nM

Compound: domperidone
